GO term: histone H3K18ub reader activity
Species: Homo sapiens
Database: Gene Ontology annotations
Description: A histone reader that recognizes a histone H3 ubiquitinated at lysine 18.
Identifier: GO:0140254
Parent terms: is a histone H3 reader activity
Aspect: molecular function
Evidence codes: IDA direct assay; IEA electronic annotation

Genes annotated directly (1):
- DNMT1 (DNA methyltransferase 1): enables, IDA (occurs in heterochromatin) PMID:29053958; IEA
